Organism: Arabidopsis thaliana
Source: Plant Cistrome DAP-seq (O'Malley et al. 2016)
Assay: DAP-seq on PCR-amplified, unmethylated leaf genomic DNA
Peaks: 3077
Target rule: peak summit from 1,000 bp upstream to 200 bp downstream of the gene start

Genes with a peak near their start (1288):
AAE18, ABCB11, ABCB12, ABCB24, ABCG41, ABCG42, ABCI12, ACD6, ACLA-1, ACO2, ACX1, ACX5, ADSS, AGD1, AGD13, AGD4, AGL33, AGL66, AGP26, AGP30, AGP6, AL4, ALAAT2, ALF5, ALPHA DOX2,
ALPHA-VPE, AMT1;1, AMT1;3, AMY2, ANL2, APG12B, APL1, APRL5, APY1, ARFA1E, ARI16, ARSK1, AT1G01980, AT1G02360, AT1G02405, AT1G02410, AT1G02590, AT1G03370, AT1G03740, AT1G04780, AT1G04790, AT1G05020, AT1G05450, AT1G05575, AT1G05700,
AT1G06135, AT1G06330, AT1G07160, AT1G07170, AT1G07175, AT1G07200, AT1G07728, AT1G08210, AT1G08350, AT1G08360, AT1G09195, AT1G09410, AT1G10180, AT1G10900, AT1G11370, AT1G11490, AT1G11500, AT1G11540, AT1G11925, AT1G12030, AT1G12760, AT1G12990, AT1G13000, AT1G13010, AT1G13310,
AT1G13380, AT1G13480, AT1G13485, AT1G13550, AT1G14010, AT1G14020, AT1G14390, AT1G14650, AT1G15400, AT1G15450, AT1G15530, AT1G15540, AT1G15800, AT1G15810, AT1G16100, AT1G16225, AT1G16670, AT1G16930, AT1G17600, AT1G17610, AT1G17640, AT1G19380, AT1G19390, AT1G20515, AT1G20640,
AT1G21280, AT1G21520, AT1G22330, AT1G22550, AT1G22570, AT1G23440, AT1G23510, AT1G23840, AT1G24210, AT1G24320, AT1G24330, AT1G24440, AT1G25460, AT1G26100, AT1G26380, AT1G26390, AT1G26410, AT1G26470, AT1G26690, AT1G26930, AT1G27170, AT1G27180, AT1G27330, AT1G27890, AT1G28250,
AT1G28510, AT1G28710, AT1G28720, AT1G28740, AT1G28750, AT1G28790, AT1G28800, AT1G28810, AT1G28840, AT1G28930, AT1G28940, AT1G28950, AT1G28980, AT1G28990, AT1G30540, AT1G30550, AT1G30630, AT1G30660, AT1G30720, AT1G30780, AT1G30910, AT1G31090, AT1G31220, AT1G32280, AT1G32720,
AT1G33230, AT1G33610, AT1G33840, AT1G33880, AT1G34050, AT1G34320, AT1G34470, AT1G34750, AT1G35210, AT1G36970, AT1G36980, AT1G42430, AT1G43680, AT1G44020, AT1G44160, AT1G45015, AT1G45170, AT1G45180, AT1G45229, AT1G45236, AT1G45238, AT1G45240, AT1G45242, AT1G45244, AT1G47400,
AT1G47497, AT1G48070, AT1G48080, AT1G48220, AT1G48640, AT1G48970, AT1G49000, AT1G49032, AT1G49790, AT1G50180, AT1G51270, AT1G51790, AT1G51805, AT1G51820, AT1G51823, AT1G51850, AT1G51860, AT1G52200, AT1G52720, AT1G53325, AT1G53330, AT1G53350, AT1G53366, AT1G53370, AT1G53610,
AT1G53633, AT1G53635, AT1G54355, AT1G54700, AT1G54880, AT1G54890, AT1G55430, AT1G55450, AT1G55460, AT1G55700, AT1G55980, AT1G56460, AT1G56540, AT1G57700, AT1G57906, AT1G59570, AT1G59910, AT1G59950, AT1G60420, AT1G60783, AT1G61270, AT1G61353, AT1G61400, AT1G61460, AT1G61470,
AT1G62320, AT1G63230, AT1G63740, AT1G63860, AT1G64380, AT1G64385, AT1G64830, AT1G64840, AT1G65481, AT1G65483, AT1G65486, AT1G66080, AT1G66090, AT1G66780, AT1G67635, AT1G67930, AT1G68470, AT1G68940, AT1G68945, AT1G69450, AT1G69660, AT1G69790, AT1G69900, AT1G69980, AT1G70810,
AT1G70970, AT1G71080, AT1G71691, AT1G72060, AT1G72860, AT1G72870, AT1G72880, AT1G73740, AT1G73875, AT1G73970, AT1G74300, AT1G74790, AT1G74820, AT1G74840, AT1G75710, AT1G75900, AT1G76070, AT1G76120, AT1G76780, AT1G77122, AT1G78190, AT1G78530, AT1G78830, AT1G79130, AT1G79570,
AT1G80450, AT2G01023, AT2G01480, AT2G01560, AT2G01740, AT2G01790, AT2G02550, AT2G03130, AT2G03810, AT2G04680, AT2G04860, AT2G05140, AT2G06025, AT2G08986, AT2G13665, AT2G14160, AT2G14690, AT2G14692, AT2G14835, AT2G14878, AT2G15830, AT2G16270, AT2G16530, AT2G16594, AT2G16595,
AT2G17760, AT2G19010, AT2G19130, AT2G20320, AT2G20562, AT2G20830, AT2G20835, AT2G21480, AT2G21550, AT2G22230, AT2G22650, AT2G23200, AT2G23520, AT2G23530, AT2G23700, AT2G24130, AT2G24170, AT2G24620, AT2G24735, AT2G25950, AT2G27310, AT2G28200, AT2G28270, AT2G28450, AT2G28460,
AT2G28570, AT2G28960, AT2G28970, AT2G28990, AT2G29065, AT2G29520, AT2G29995, AT2G30300, AT2G30700, AT2G30840, AT2G30850, AT2G31018, AT2G31862, AT2G31990, AT2G32090, AT2G32170, AT2G32350, AT2G32600, AT2G33780, AT2G33793, AT2G33847, AT2G33890, AT2G33900, AT2G33910, AT2G33930,
AT2G33940, AT2G33950, AT2G33960, AT2G33970, AT2G34330, AT2G34350, AT2G34930, AT2G35680, AT2G35910, AT2G36255, AT2G36260, AT2G36440, AT2G36695, AT2G37310, AT2G38870, AT2G39040, AT2G39415, AT2G39420, AT2G39518, AT2G39980, AT2G40010, AT2G40020, AT2G40113, AT2G40205, AT2G40520,
AT2G41178, AT2G41750, AT2G41810, AT2G41835, AT2G42060, AT2G42110, AT2G42350, AT2G42770, AT2G42780, AT2G43620, AT2G43630, AT2G43690, AT2G43760, AT2G43890, AT2G44220, AT2G44770, AT2G44800, AT2G45850, AT2G46150, AT2G46493, AT2G46535, AT2G46915, AT2G47630, AT2G47890, AT3G01400,
AT3G01730, AT3G01820, AT3G01830, AT3G02315, AT3G02320, AT3G02790, AT3G03500, AT3G03560, AT3G03570, AT3G03670, AT3G03700, AT3G04721, AT3G05390, AT3G05727, AT3G05730, AT3G06142, AT3G06880, AT3G06890, AT3G07510, AT3G08910, AT3G08920, AT3G09030, AT3G09060, AT3G09480, AT3G09490,
AT3G09960, AT3G11405, AT3G11420, AT3G12040, AT3G12900, AT3G13226, AT3G13228, AT3G13500, AT3G13594, AT3G13662, AT3G13800, AT3G14140, AT3G15220, AT3G15240, AT3G15357, AT3G17070, AT3G17152, AT3G17225, AT3G17850, AT3G18350, AT3G18640, AT3G18790, AT3G18930, AT3G19430, AT3G19790,
AT3G19800, AT3G20380, AT3G20760, AT3G21338, AT3G21340, AT3G21351, AT3G21620, AT3G21650, AT3G21940, AT3G22030, AT3G22053, AT3G22060, AT3G23175, AT3G23320, AT3G23390, AT3G24610, AT3G25400, AT3G26910, AT3G26950, AT3G27150, AT3G27400, AT3G27416, AT3G27420, AT3G27630, AT3G27640,
AT3G28480, AT3G29034, AT3G30390, AT3G32047, AT3G33187, AT3G42550, AT3G43420, AT3G43550, AT3G43890, AT3G44400, AT3G44718, AT3G45080, AT3G45180, AT3G46170, AT3G46190, AT3G46360, AT3G46850, AT3G46990, AT3G47090, AT3G47100, AT3G47543, AT3G47550, AT3G47670, AT3G47830, AT3G48205,
AT3G48208, AT3G48220, AT3G48420, AT3G48440, AT3G48570, AT3G48710, AT3G49130, AT3G49370, AT3G49400, AT3G49410, AT3G49540, AT3G49610, AT3G50010, AT3G50180, AT3G50190, AT3G50210, AT3G50337, AT3G50390, AT3G50550, AT3G50900, AT3G51330, AT3G51340, AT3G51360, AT3G51440, AT3G52060,
AT3G52070, AT3G52105, AT3G52710, AT3G53080, AT3G53170, AT3G53235, AT3G54190, AT3G54200, AT3G54530, AT3G54680, AT3G54750, AT3G54780, AT3G55050, AT3G55410, AT3G55646, AT3G55840, AT3G56060, AT3G56410, AT3G57480, AT3G57620, AT3G57640, AT3G57700, AT3G57760, AT3G57960, AT3G58520,
AT3G58600, AT3G58610, AT3G58940, AT3G59320, AT3G59695, AT3G59780, AT3G60290, AT3G61200, AT3G61763, AT3G61770, AT3G62120, AT3G62220, AT3G63360, AT3G63380, AT4G00905, AT4G00955, AT4G01890, AT4G02250, AT4G03440, AT4G03443, AT4G03460, AT4G04315, AT4G08360, AT4G08691, AT4G09120,
AT4G09420, AT4G09770, AT4G09775, AT4G09780, AT4G09784, AT4G10220, AT4G10930, AT4G11390, AT4G11393, AT4G11550, AT4G11630, AT4G11950, AT4G12010, AT4G12090, AT4G13500, AT4G14280, AT4G14370, AT4G14385, AT4G14390, AT4G15053, AT4G15070, AT4G15563, AT4G16180, AT4G16190, AT4G16195,
AT4G16235, AT4G16355, AT4G16563, AT4G16800, AT4G17215, AT4G17486, AT4G17520, AT4G17590, AT4G17690, AT4G17998, AT4G18000, AT4G18460, AT4G18465, AT4G18900, AT4G19380, AT4G19460, AT4G20100, AT4G20770, AT4G20820, AT4G20920, AT4G21240, AT4G22530, AT4G22640, AT4G22840, AT4G22850,
AT4G23440, AT4G23490, AT4G23515, AT4G23520, AT4G23740, AT4G23860, AT4G23915, AT4G23970, AT4G24026, AT4G24290, AT4G24320, AT4G24780, AT4G25390, AT4G25580, AT4G26550, AT4G26830, AT4G27480, AT4G27620, AT4G27657, AT4G27852, AT4G28150, AT4G28160, AT4G28380, AT4G30150, AT4G30490,
AT4G30640, AT4G31000, AT4G31280, AT4G31650, AT4G31875, AT4G31930, AT4G32360, AT4G33060, AT4G33620, AT4G33820, AT4G33830, AT4G34150, AT4G34180, AT4G34880, AT4G35070, AT4G36500, AT4G37180, AT4G38820, AT4G40011, AT5G01670, AT5G01750, AT5G01890, AT5G04730, AT5G05190, AT5G05230,
AT5G06480, AT5G06540, AT5G06990, AT5G07150, AT5G07360, AT5G07620, AT5G07770, AT5G07940, AT5G08310, AT5G08450, AT5G08460, AT5G09630, AT5G10150, AT5G10340, AT5G10560, AT5G10605, AT5G10660, AT5G11080, AT5G11500, AT5G11880, AT5G11970, AT5G12120, AT5G12300, AT5G14020, AT5G14030,
AT5G14980, AT5G16070, AT5G16170, AT5G16210, AT5G17262, AT5G17570, AT5G17970, AT5G18360, AT5G18370, AT5G18500, AT5G19172, AT5G19221, AT5G19230, AT5G20060, AT5G20890, AT5G22560, AT5G23340, AT5G24040, AT5G24940, AT5G25422, AT5G25440, AT5G25450, AT5G25970, AT5G26760, AT5G27238,
AT5G27490, AT5G27495, AT5G28210, AT5G28295, AT5G28630, AT5G28660, AT5G28823, AT5G32440, AT5G33330, AT5G35930, AT5G36925, AT5G36930, AT5G37210, AT5G37980, AT5G38210, AT5G38270, AT5G38610, AT5G38900, AT5G38990, AT5G39090, AT5G39770, AT5G39850, AT5G40080, AT5G40540, AT5G40590,
AT5G40595, AT5G40855, AT5G40860, AT5G41100, AT5G41170, AT5G42010, AT5G42330, AT5G42440, AT5G43260, AT5G43960, AT5G44090, AT5G44375, AT5G44380, AT5G44470, AT5G44585, AT5G44910, AT5G45000, AT5G45760, AT5G46070, AT5G46780, AT5G46960, AT5G47290, AT5G47300, AT5G47730, AT5G47740,
AT5G47980, AT5G48200, AT5G48440, AT5G48605, AT5G48770, AT5G48780, AT5G49555, AT5G49680, AT5G49920, AT5G50220, AT5G50880, AT5G50890, AT5G51180, AT5G51380, AT5G51410, AT5G51590, AT5G51620, AT5G51680, AT5G52140, AT5G53030, AT5G53050, AT5G53110, AT5G53486, AT5G53910, AT5G53940,
AT5G54220, AT5G54760, AT5G55055, AT5G55060, AT5G55100, AT5G55131, AT5G55132, AT5G55350, AT5G55560, AT5G55600, AT5G55610, AT5G57230, AT5G57400, AT5G57500, AT5G57535, AT5G58660, AT5G58720, AT5G59260, AT5G59410, AT5G59500, AT5G59680, AT5G59700, AT5G59990, AT5G60530, AT5G60615,
AT5G60710, AT5G60760, AT5G61470, AT5G61550, AT5G61560, AT5G62420, AT5G63180, AT5G63900, AT5G64100, AT5G64710, AT5G65166, AT5G65490, AT5G65495, AT5G66240, AT5G66590, AT5G66860, AT5G67630, ATAUX2-11, ATB' GAMMA, ATBFRUCT1, ATCS, ATL15, ATMND1, ATPMEPCRC, ATPQ,
ATS2, ATSAC1B, ATSYTF, AUG1, AUL1, BAP2, BCA6, BGAL17, BIA1, BIO1, BPEp, BSL1, BZIP17, CAD1, CAM2, CAM9, CARA, CARB, CAT2, CBL6, CBL7, CCR1, CERK1, CHX16, CHX26,
CHX27, CHX6A, CIPK22, CK1, ckl4, CLE43, CLPP5, CLV1, CNBT1, CNGC17, CNGC3, CNX5, CP1, CPK30, CPK6, CRK10, CRK11, CRK13, CRK26, CRK31, CRK34, CRK5, CRK6, CSLB01, CXE13,
CXE20, CYCA2;3, CYCD2;1, CYCD3;3, CYP705A12, CYP705A13, CYP705A25, CYP705A27, CYP705A28, CYP705A33, CYP705A6, CYP705A8, CYP705A9, CYP718, CYP71A14, CYP71B2, CYP71B26, CYP71B7, CYP76C4, CYP78A8, CYP81D3, CYP81D7, CYP81K1, CYP82C4, CYP86A2,
CYT1, DAF1, DAR6, DG1, DL1B, DL1C, DOF4.7, DRIP1, DUR3, E2F1, EC1.4, ECA2, EDA11, EDA36, EDA39, EDA8, EDS5, EER4, EHD2, ELF5A-3, EMB1290, emb1513, EMB2656, emb2739, emb2746,
EMB3123, EMB3137, EMB3147, ENGase85A, EP3, EPF1, ERCC1, ESP, ETG1, EXO70C2, EXO70F1, EXO70H2, FBH1, FCLY, FH8, FLOT1, FLS4, FQR1, FRU, FUT10, FUT4, G3Pp3, GA2OX4, GAD4, GAMMA-H2AX,
GAUT6, GB1, GCS1, GER1, GER2, GGPS4, GH3.9, GH9B17, GLB1, GLOX1, GLP5, GLR1.3, GLR2.1, GPAT9, GPCR, GSO1, GSR2, GSTT3, GSTU3, GSTU5, GSTU8, GTR1, HAC4, HAE, HAOX1,
HB24, HB4, HCEF1, HCF107, HCF153, HEMA2, HLECRK, HR3, HSL1, HVA22C, I-2, IAA2, ICK3, IDD1, IDL1, ILA, INT3, IOS1, iPGAM1, IPK2a, iqd2, IRX1, IRX15-L, ISU1, IWS1,
JAZ1, JAZ12, KAC1, KAT3, Kin3, KTI1, KU80, LACS3, LACS4, LCD, LCR29, LCR39, LEA14, LECRKA4.1, LHT7, LIL3:1, LOG3, LOG4, LOL2, LPA1, LPPepsilon1, LUH, LUL3, LUL4, LURP1,
LYK4, LYK5, LYM2, MAPKKK14, MC3, MEA, MEB2, MED6, MEE14, MEE16, MEE39, MIM, MIR173, MIR407, MIR773a, MIR778, MIR829, MKS1, MLO12, MLO14, MMZ2, MORF4, MOT1, MPK17, MPK2,
MRPL11, MS2, mtHsc70-1, MVD1, MYB23, MYB41, MYB61, MYB98, NAC001, NAC062, NAK, NAS2, NDL2, NFU1, NGA1, NGA2, NHO1, NiaP, NIP3;1, NIP4;2, NIP5;1, NodGS, NP1, NPC1, NPR4,
NRPB12, NSL1, NUDT5, NUDX25, NYE1, OASA2, OBE1, OCT2, OCT6, OGG1, OPCL1, ORP1A, ORP3C, ORP4A, OTP86, OVA5, OWL1, P4H5, PANK2, PAP1, PAP9, PAT1, PDE149, PDE337, PDX2,
pEARLI4, PEN2, PEP7, PEPKR1, PER4, PER64, PERK9, PEX19-1, PH1, PHS1, PHT1;1, PHT1;2, PHT1;3, PHT4;3, PHT4;6, PIP5K3, PIRL6, PLDGAMMA3, PLL2, PLL3, PLL5, PME44, POLA2, PP2-B2, PP2-B5,
PP2-B6, PPC1, PPI2, PR4, PRL, PROPEP3, PROT2, PRP40A, PSAD-2, PSBW, PSK6, PSY1, PSY1R, PUB22, PUB23, PUM23, PUM6, PUP8, PWP2, PYD2, PYK10, PYL3, PYRB, RABA1b, RABA6b,
RBL6, RDUF1, RGLG2, RGXT2, RHS19, RIN3, RIN4, RING, RK3, RLP51, RLP9, RNR1, ROPGEF5, RPM1, RPS2, RPT2a, RRP41L, RRS1, RTFL11, RTL1, SAE2, SAP10, SAUR21, SCAR4, SCE1,
SCL13, SCPL19, SCRL19, SCRL21, SDH2-3, SDR5, SEC14, SEP1, SIB2, SIEL, SK1, sks4, SKS6, SLY2, SMZ, SP1L3, SPL, SPPL4, SS3, STOP1, SULTR1;1, SUMO1, SUMO3, SUVR1, SWEET2,
SWI3C, SYP111, SZF1, TAF4B, TAP46, TAS1C, TBL30, TCP20, THO7, TI1, TIP1, TOM22-V, TOP3A, TPP, TPS10, TRFL10, TRM3, TRX-M4, TSD2, TT8, TTA1, TTL3, TTL4, U12, U2.2,
UBC33, UBP11, UGT71C5, UGT71D1, UGT72B3, UGT84B1, UKL2, UMAMIT37, UPS1, UVH3, UVR8, VCL1, VIP5, VMA10, VPS45, VRN5, VSR5, VSR6, WAKL2, WAKL4, WAKL6, WAVH2, WOX4, WRKY15, WRKY17,
WRKY19, WRKY26, WRKY29, WRKY30, WRKY35, WRKY42, WRKY8, WRKY9, XGD1, XT2, XTH12, ZFP5, ZIP2

Regulon: WRKY8 binding targets
Family: WRKY
Product: WRKY DNA-binding protein 8
GEO sample: GSM1925735
